Disease: non-syndromic X-linked intellectual disability 41
Species: Homo sapiens
Database: Alliance of Genome Resources disease annotations
Description: A non-syndromic X-linked intellectual disability characterized by mild to moderate intellectual disability that has material basis in heterozygous mutation in the GDI1 gene on chromosome Xq28.
Identifier: DOID:0112058
Synonyms: INTELLECTUAL DISABILITY, X-LINKED 41; MRX41; MRX48; XLID41; X-linked intellectual developmental disorder 41; X-linked mental retardation 41
Parent terms: is a non-syndromic X-linked intellectual disability; is a X-linked dominant disease
Evidence codes: IAGP association of genotype and phenotype

Associated genes (1):
- GDI1 (GDP dissociation inhibitor 1): implicated, IAGP
